PAWR (pro-apoptotic WT1 regulator)
Homo sapiens, TransmiR v3, ChIP-seq

Level 1: binding at a predicted promoter (4):
- hsa-mir-12136
- hsa-mir-7-3
- hsa-mir-4793
- hsa-mir-4485
